Disease: Graves' disease
Species: Homo sapiens
Database: Alliance of Genome Resources disease annotations
Description: An autoimmune disease of endocrine system that involves production of excessive amount of thyroid hormones, located in thyroid gland.
Identifier: DOID:12361
Synonyms: autoimmune hyperthyroidism; Basedow's disease; Basedow disease; Basedows disease; exophthalmic goiter; exophthalmic goiters
Parent terms: is a autoimmune disease of endocrine system; is a goiter; is a hyperthyroidism; is a orbital disease
Child terms with annotated genes: Graves ophthalmopathy (20)
Evidence codes: IAGP association of genotype and phenotype; IDA direct assay; IEA electronic annotation; IEP expression pattern; IMP mutant phenotype

Associated genes (48):
- ADIPOQ (adiponectin, C1Q and collagen domain containing): marker, IEP PMID:20583542; IEP PMID:18997483
- ADRB2 (adrenoceptor beta 2): implicated, IAGP PMID:17143563
- BTNL2 (butyrophilin like 2): implicated, IAGP PMID:24684463
- C4A (complement C4A (Chido/Rodgers blood group)): implicated, IAGP PMID:21943165
- C4B (complement C4B (Chido/Rodgers blood group)): implicated, IAGP PMID:21943165
- CAT (catalase): marker, IEP PMID:12919155
- CD40 (CD40 molecule): implicated, IAGP PMID:18755875; IAGP PMID:12593727
- CD40LG (CD40 ligand): implicated, IMP PMID:8875745
- CTLA4 (cytotoxic T-lymphocyte associated protein 4): implicated, IAGP PMID:9672157; IAGP PMID:10369864; IAGP PMID:14986169; 4 more
- CYP1A1 (cytochrome P450 family 1 subfamily A member 1): implicated, IAGP PMID:19903800
- DNMT1 (DNA methyltransferase 1): implicated, IAGP PMID:23039890
- ESR2 (estrogen receptor 2): implicated, IAGP PMID:17941906
- FAS (Fas cell surface death receptor): marker, IEP PMID:11422195
- FKBP1B (FKBP prolyl isomerase 1B): implicated, IAGP PMID:15497458
- GC (GC vitamin D binding protein): implicated, IAGP PMID:16868893; IAGP PMID:12050214
- GSTP1 (glutathione S-transferase pi 1): implicated, IAGP PMID:17980001
- HLA-B (major histocompatibility complex, class I, B): implicated, IAGP PMID:2401095; IAGP PMID:8894996; IAGP PMID:12694583; 2 more
- HLA-DQA1 (major histocompatibility complex, class II, DQ alpha 1): implicated, IAGP PMID:8706297
- HLA-DQB1 (major histocompatibility complex, class II, DQ beta 1): implicated, IAGP PMID:11272094; IAGP PMID:10468909
- HLA-DRB1 (major histocompatibility complex, class II, DR beta 1): implicated, IAGP PMID:21307958; IAGP PMID:15219383; IAGP PMID:11263477
- HLA-DRB3 (major histocompatibility complex, class II, DR beta 3): implicated, IAGP PMID:11678832
- ICAM1 (intercellular adhesion molecule 1): marker, IEP PMID:12357047 | implicated, IAGP PMID:14557478
- IFNG (interferon gamma): implicated, IAGP PMID:9848715; IAGP PMID:16970687; IAGP PMID:15068623 | marker, IEP PMID:2125901
- IGF1 (insulin like growth factor 1): marker, IEP PMID:9857239
- IGF1R (insulin like growth factor 1 receptor): marker, IEP PMID:18832736
- IL10 (interleukin 10): implicated, IAGP PMID:19882211; IAGP PMID:21424183 | marker, IEP PMID:19250272
- IL13 (interleukin 13): implicated, IAGP PMID:15483090; IAGP PMID:21235536
- IL17A (interleukin 17A): implicated, IAGP PMID:22816799
- IL18 (interleukin 18): marker, IEP PMID:12689659
- IL1B (interleukin 1 beta): marker, IEP PMID:2674184 | implicated, IAGP PMID:16025481
- IL2 (interleukin 2): implicated, IDA PMID:2279527
- IL23R (interleukin 23 receptor): implicated, IAGP PMID:18073300
- IL3 (interleukin 3): implicated, IAGP PMID:20332709
- IL6 (interleukin 6): implicated, IAGP PMID:21235536 | marker, IEP PMID:12818091
- IL6R (interleukin 6 receptor): marker, IEP PMID:12818091
- ITGB3 (integrin subunit beta 3): marker, IEP PMID:23109646
- LTA (lymphotoxin alpha): implicated, IAGP PMID:1346144
- MTHFR (methylenetetrahydrofolate reductase): implicated, IAGP PMID:20941748
- OGG1 (8-oxoguanine DNA glycosylase): implicated, IAGP PMID:21465496
- PTPN22 (protein tyrosine phosphatase non-receptor type 22): implicated, IAGP PMID:18687223; IAGP PMID:15504986
- SERPINE1 (serpin family E member 1): implicated, IDA PMID:11980614 | marker, IEP PMID:22385289
- SLC25A16 (solute carrier family 25 member 16): implicated via orthology, IEA based on LEU5 (Sce)
- TG (thyroglobulin): implicated, IAGP PMID:22662162; IDA PMID:14636875; IAGP PMID:17550957 | marker, IEP PMID:95586
- TNF (tumor necrosis factor): implicated, IAGP PMID:15219383; IAGP PMID:19732761; IAGP PMID:17348243
- TP53 (tumor protein p53): implicated, IAGP PMID:17980001
- TSHR (thyroid stimulating hormone receptor): implicated, IAGP PMID:19244275; IDA PMID:24518168; IAGP PMID:21642385; 4 more
- VDR (vitamin D receptor): implicated, IAGP PMID:16100768; IAGP PMID:17506475; IAGP PMID:11134121; 1 more
- VEGFA (vascular endothelial growth factor A): implicated, IAGP PMID:22771446

Shown not to apply (12):
- CD40 : not implicated, IAGP PMID:15307939
- CTLA4 : not implicated, IAGP PMID:9861324
- ESR2 : not implicated, IAGP PMID:11180758
- ICAM1 : not implicated, IAGP PMID:17873320
- IL10 : not implicated, IAGP PMID:15497451
- IL18 : not implicated, IAGP PMID:16571086
- IL23R : not implicated, IAGP PMID:19021011
- LTA : not implicated, IAGP PMID:7928443
- PTPN22 : not implicated, IAGP PMID:17608818
- TG : not implicated, IAGP PMID:18656705
- TSHR : not implicated, IAGP PMID:21155717
- VDR : not implicated, IAGP PMID:11134121; IAGP PMID:16279845

Further genes annotated to more specific terms (6):
- IL1RN (interleukin 1 receptor antagonist)
- IL1A (interleukin 1 alpha)
- CA1 (carbonic anhydrase 1)
- KIF1A (kinesin family member 1A)
- PPARG (peroxisome proliferator activated receptor gamma)
- CCL2 (C-C motif chemokine ligand 2)
